# NONHSAG051180

Organism: Homo sapiens
Source: miEAA, NPInter mature

microRNAs (39):
hsa-miR-106a-3p, hsa-miR-1197, hsa-miR-1224-3p, hsa-miR-130a-3p, hsa-miR-149-3p, hsa-miR-181b-3p, hsa-miR-185-3p, hsa-miR-187-3p, hsa-miR-188-3p, hsa-miR-204-3p, hsa-miR-20b-3p, hsa-miR-211-3p, hsa-miR-23a-3p, hsa-miR-23b-3p, hsa-miR-23c, hsa-miR-25-3p, hsa-miR-320b, hsa-miR-323a-3p, hsa-miR-338-3p, hsa-miR-33a-3p, hsa-miR-33b-3p, hsa-miR-363-5p, hsa-miR-365a-3p, hsa-miR-365b-3p, hsa-miR-367-3p,
hsa-miR-4306, hsa-miR-4458, hsa-miR-4500, hsa-miR-4644, hsa-miR-4782-5p, hsa-miR-485-3p, hsa-miR-539-3p, hsa-miR-543, hsa-miR-590-3p, hsa-miR-6866-3p, hsa-miR-6884-5p, hsa-miR-6893-3p, hsa-miR-92a-1-5p, hsa-miR-92b-3p
